# Ketotifen

Organism: Homo sapiens
Source: Harmonizome dataset HMDB Metabolites of Enzymes
Set type: metabolite
Association: protein-metabolite associations by manual literature curation
Measurement: association by literature curation

Genes (10):
PDE4D PDE4C PDE8B PDE4B HRH1 PDE7B PDE8A PGD PDE7A PDE4A

Link: http://www.hmdb.ca/metabolites/HMDB15056
